Organism: Rattus norvegicus
Source: Rat Genome Database disease ontology annotations
Evidence codes: ISO sequence orthology

Genes annotated directly (41):
- Asxl1 (ASXL transcriptional regulator 1): ISO from ClinVar PMID:25741868
- Nubpl (NUBP iron-sulfur cluster assembly factor, mitochondrial): ISO from ClinVar PMID:20818383
- Pus7 (pseudouridine synthase 7): ISO from ClinVar PMID:25741868
- Rara (retinoic acid receptor, alpha): ISO from ClinVar PMID:15193451
- Cul4b (cullin 4B): ISO from ClinVar PMID:17236139
- Kmt2a (lysine methyltransferase 2A): ISO from ClinVar PMID:22795537
- Pex6 (peroxisomal biogenesis factor 6): ISO from ClinVar PMID:15542397
- Hoxa2 (homeobox A2): ISO PMID:18394579
- Nadk2 (NAD kinase 2, mitochondrial): ISO from ClinVar PMID:25741868
- Ube3b (ubiquitin protein ligase E3B): ISO from ClinVar PMID:23687348
- Nf1 (neurofibromin 1): ISO from ClinVar PMID:10712197
- Itpr1 (inositol 1,4,5-trisphosphate receptor, type 1): ISO from ClinVar PMID:25741868
- Zbtb10 (zinc finger and BTB domain containing 10): ISO from ClinVar PMID:25741868
- Mn1 (MN1 proto-oncogene, transcriptional regulator): ISO from ClinVar PMID:25741868
- Asxl2 (ASXL transcriptional regulator 2): ISO from ClinVar PMID:27693232
- Trpc5 (transient receptor potential cation channel, subfamily C, member 5): ISO from ClinVar PMID:25741868
- Nipbl (NIPBL, cohesin loading factor): ISO from ClinVar PMID:25741868
- Bptf (bromodomain PHD finger transcription factor): ISO from ClinVar PMID:25741868
- Mycn (MYCN proto-oncogene, bHLH transcription factor): ISO from ClinVar PMID:25741868
- Ep300 (EP300 lysine acetyltransferase): ISO from ClinVar PMID:25741868
- Iqsec2 (IQ motif and Sec7 domain ArfGEF 2): ISO from ClinVar PMID:28492532
- Fgd1 (FYVE, RhoGEF and PH domain containing 1): ISO from ClinVar PMID:11093277
- Fgfr1 (Fibroblast growth factor receptor 1): ISO from ClinVar PMID:16757108
- Trio (trio Rho guanine nucleotide exchange factor): ISO from ClinVar PMID:25741868
- Scn8a (sodium voltage-gated channel alpha subunit 8): ISO from ClinVar PMID:25741868
- Zmiz1 (zinc finger, MIZ-type containing 1): ISO from ClinVar PMID:25741868
- Zfp532 (zinc finger protein 532): ISO from ClinVar PMID:25741868
- Stag2 (STAG2 cohesin complex component): ISO from ClinVar PMID:28492532
- Cenpf (centromere protein F): ISO from ClinVar PMID:25741868
- Ehmt1 (euchromatic histone lysine methyltransferase 1): ISO from ClinVar PMID:15805155
- Slc12a2 (solute carrier family 12 member 2): ISO from ClinVar PMID:25741868
- Rybp (RING1 and YY1 binding protein): ISO from ClinVar PMID:25741868
- Cep41 (centrosomal protein 41): ISO from ClinVar PMID:22246503
- Setd5 (SET domain containing 5): ISO from ClinVar PMID:25741868
- Crebbp (CREB binding lysine acetyltransferase): ISO from ClinVar PMID:25741868
- Gls (glutaminase): ISO from ClinVar PMID:25741868
- Ash1l (ASH1 like histone lysine methyltransferase): ISO from ClinVar PMID:25741868
- Chd7 (chromodomain helicase DNA binding protein 7): ISO from ClinVar PMID:16400610
- Prkra (protein activator of interferon induced protein kinase EIF2AK2): ISO from CTD PMID:25554729
- Fgfr2 (fibroblast growth factor receptor 2): ISO from ClinVar PMID:16501574
- Zmym3 (zinc finger MYM-type containing 3): ISO from ClinVar PMID:25741868

Genes annotated directly: ISO from ClinVar (5):
Fat4, Nsun2, Piezo2, Hcfc1, Csnk2b

Further genes annotated to more specific terms (17):
Bmp5 Cdc45 Cdc6 Cdt1 Donson Fgf3 Gins3 Gmnn Hoxa1 Hspa9 Mcm3 Mcm5 Mcm7 Orc1 Orc4 Orc6 Szt2

Disease: Congenital Microtia
Malformation of external portion of EAR AURICLE.
Identifier: DOID:9001502
Synonyms: Anotia; Anotias; Congenital Microtias; microtia; microtias
Parent terms: is a auditory system disease; is a Congenital Abnormalities
Child terms with annotated genes: Meier-Gorlin syndrome (15); Microtia-Anotia (1); Microtia, Hearing Impairment, and Cleft Palate (1); Congenital Deafness with Inner Ear Agenesis, Microtia, and Microdontia (1); EVEN-PLUS SYNDROME (1)
